Organism: Rattus norvegicus
Source: Rat Genome Database disease ontology annotations (part 2 of 2)
Evidence codes: HEP high-throughput expression pattern; ISO sequence orthology; ISS sequence or structural similarity

Genes annotated directly, continued:
- Ifi27l2a: ISO PMID:32228226
- Tnfaip3: ISO PMID:32377375
- Kcnma1: ISO PMID:32228226
- Snora73b: ISO PMID:32228226
- Upk3b: ISO PMID:32228226
- Gbgt1: ISO PMID:32228226
- Il4: severity, ISO PMID:31986264
- Cebpa: ISO PMID:32228226
- Arhgap29: ISO PMID:32228226
- Efna5: ISO PMID:32228226
- Ace: severity, ISO PMID:32286246
- Rpl26l1: ISO PMID:32228226
- Il18: ISO PMID:32696007 | severity, ISO PMID:32360286
- Adm: ISO PMID:32407669
- Shcbp1: ISO PMID:32228226
- Clec1b: ISO PMID:32228226
- Il10: ISO from CTD PMID:31986264; ISO PMID:32696007 | severity, ISO PMID:31986264; ISO PMID:32365221; ISO PMID:32456948
- Kif14 (kinesin family member 14): ISO PMID:32228226
- Ypel4: ISO PMID:32228226
- Irf2: ISO PMID:32407669
- Cd163: ISO PMID:32228226
- Txnip: ISO PMID:32377375
- St8sia6: ISO PMID:32228226
- C2: ISO PMID:32228226
- Mrpl15: ISO PMID:32228226
- Casp4: ISO PMID:32407669
- Fhip1a: ISO PMID:32228226
- Mmp2: ISO PMID:32696007
- Gper1: ISO PMID:32228226
- Mb: severity, ISO PMID:32125452; ISO PMID:32406594
- Otof: ISO PMID:32228226
- Itsn1 (intersectin 1): ISO PMID:32228226
- Neto2: ISO PMID:32228226
- Lmo2: ISO PMID:32228226
- Pnp: ISO PMID:32228226
- Lap3: ISO PMID:32228226
- G6pc3: ISO PMID:32228226
- Pcbp1: HEP PMID:32377375
- Ccr1: ISO PMID:32407669
- Fzd2: ISO PMID:32228226
- Cers6: ISO PMID:32228226
- Ptgdr2: ISO PMID:32228226
- Igkv8-30l1: ISO PMID:32228226
- Phactr1 (phosphatase and actin regulator 1): ISO PMID:32377375
- Mertk: ISO PMID:32228226
- Tyk2 (tyrosine kinase 2): ISO from CTD PMID:33307546
- Gldc: ISO PMID:32228226
- Il6: ISO from CTD PMID:32026671; ISO PMID:32416070; ISO PMID:32696007 | disease progression, ISO PMID:32345579; ISO PMID:32407836 | severity, ISO PMID:31986264; ISO PMID:32125452; ISO PMID:32164089; 7 more
- Ndufb5: ISO PMID:32228226
- Inka1: ISO PMID:32228226
- Slc38a7: ISO PMID:32228226
- Fh: ISO PMID:32228226
- Dock1: ISO PMID:32228226
- Cxcl17: ISO PMID:32407669
- Trim71: ISO PMID:32228226
- Nfkbia: ISO PMID:32377375
- Il9: severity, ISO PMID:31986264
- Adora3 (adenosine A3 receptor): ISO PMID:32228226
- Cxcl1: ISO PMID:32407669
- Icam5: ISO from CTD PMID:35255492
- Slc35a5: ISO PMID:32228226
- Il10rb: ISO from CTD PMID:35255492
- Ptgdr: ISO PMID:32228226
- Csf3: ISO from CTD PMID:31986264 | severity, ISO PMID:31986264; ISO PMID:32360286
- Scd: ISO PMID:32228226
- Lysmd2: ISO PMID:32407669
- Igfbp3: ISO PMID:32228226
- Ier2: ISO PMID:32377375
- Eno1: ISO PMID:32228226
- Slc30a4: ISO PMID:32228226
- Myof: ISO PMID:32228226
- Sil1 (SIL1 nucleotide exchange factor): ISO PMID:32228226
- Lcn2: ISO PMID:32696007
- Slc43a3: ISO PMID:32228226
- Adgrb2: ISO PMID:32228226
- Kif4a: ISO PMID:32228226
- Tspyl1: ISO PMID:32228226
- Cpa3: ISO PMID:32228226
- Jchain: ISO PMID:32228226
- Ephb1: ISO PMID:32228226
- Il7r (interleukin 7 receptor): ISO PMID:32228226
- Zfp574: ISO PMID:32228226
- Pmaip1: ISO PMID:32377375; ISO PMID:32407669
- Sult1a1: ISO PMID:32228226
- Sh2d4a: ISO PMID:32228226
- Cdca2 (cell division cycle associated 2): ISO PMID:32228226
- Fgl2: ISO PMID:32407669
- Mthfd2: ISO PMID:32228226
- Lztfl1: ISO from CTD PMID:32558485
- Tcl1a: ISO PMID:32377375
- Tyms: ISO PMID:32228226
- Plk3: ISO PMID:32377375
- Cxcl3: ISO PMID:32407669
- Mcemp1: ISO PMID:32228226
- Papss1: ISO PMID:32228226
- Msc: ISO PMID:32228226
- Gstm2: ISO PMID:32228226
- Galk1 (galactokinase 1): ISO PMID:32228226
- B4galt5: ISO PMID:32407669
- Renbp (renin binding protein): ISO PMID:32228226
- Bcl11a: ISO from CTD PMID:35255492
- Rph3a (rabphilin 3A): ISO PMID:32228226
- Spry2: ISO PMID:32228226
- Btk: ISO from CTD PMID:32503877; ISO PMID:32503877
- Cd209d: ISO from CTD PMID:35255492
- Tp53i3: ISO PMID:32228226
- Mlf1: ISO PMID:32228226
- Tnfrsf13b: ISO from ClinVar PMID:16007086
- Steap3: ISO PMID:32228226
- Sema6b: ISO PMID:32228226
- Lgals3: ISO PMID:32228226 | severity, ISO PMID:35115644
- Ttk (Ttk protein kinase): ISO PMID:32228226
- Ier3: ISO PMID:32377375
- Kif2c: ISO PMID:32228226
- Myo6: ISO PMID:32228226
- Bdh1: severity, ISO PMID:32456948
- Dusp2: ISO PMID:32377375
- Tlr9: ISO PMID:33780352
- Auts2: ISO PMID:32228226
- Ndufs4: ISO PMID:32228226
- Thbs1 (thrombospondin 1): ISO PMID:32696007
- Mcm10: ISO PMID:32228226
- Nt5dc2: ISO PMID:32228226
- Nol3: ISO PMID:32228226
- Ywhag: ISO PMID:32228226
- Gsto1: ISO PMID:32228226
- Xxylt1: ISO PMID:32228226
- Pycr1: ISO PMID:32228226
- Cst7: ISO PMID:32228226
- Klrb1a (killer cell lectin like receptor subfamily B member 1A): ISO PMID:32228226
- Sigirr: ISO PMID:32228226
- Cxcr2: ISO PMID:32228226; ISO PMID:32407669
- Arhgap23: ISO PMID:32228226
- Matcap1: ISO PMID:32228226
- Rps6ka5: ISO PMID:32228226
- Prelid1: ISO PMID:32228226
- Igll1: ISO PMID:32228226
- Fam20c: ISO PMID:32228226
- Ifi44 (interferon-induced protein 44): ISO PMID:32228226
- Naip6: ISO PMID:32228226
- Apol9a: ISO PMID:32228226
- Jph4: ISO PMID:32228226
- Cxcl11: ISO PMID:32407669
- Prdx3: ISO PMID:32228226
- Mafg: ISO PMID:32228226
- Hbp1: ISO PMID:32407669
- Cit (citron rho-interacting serine/threonine kinase): ISO PMID:32228226
- Ssb: ISO PMID:32407669
- Mmp8: ISO PMID:32696007
- Cdk5: ISO PMID:32228226
- Galnt2: ISO PMID:32228226
- Lhfpl2: ISO PMID:32228226
- Il2rb (interleukin 2 receptor subunit beta): severity, ISO PMID:32297828
- Igfbp2: ISO PMID:32228226
- Copb2: ISO PMID:32228226
- Gpr68 (G protein-coupled receptor 68): ISO PMID:32228226
- Mgat1: ISO PMID:32228226
- Dennd1b: ISO PMID:32407669
- Slc1a7: ISO PMID:32228226
- Ces1d (carboxylesterase 1D): ISO PMID:32228226
- Wasf1: ISO PMID:32228226
- Gtse1: ISO PMID:32228226
- Padi2: ISO PMID:32228226
- Ccr3: ISO PMID:32228226
- Cep126: ISO PMID:32228226
- C1qb: ISO PMID:32228226
- Kif18b: ISO PMID:32228226
- Ark2c: ISO PMID:32228226
- Cdc20: ISO PMID:32228226
- Adap2: ISO PMID:32228226
- Nppb: disease progression, ISO PMID:32293449; ISO PMID:32345579 | severity, ISO PMID:32302954; ISO PMID:32406594; ISO PMID:32427582; 1 more
- Ube2j1: ISO PMID:32377375
- Optn: ISO PMID:32407669
- Igkc: ISO PMID:32228226
- Sema4c: ISO PMID:32228226
- Grb10: ISO PMID:32228226
- Phlda2: ISO PMID:32377375
- Hebp1: ISO PMID:32228226
- Rab13: ISO PMID:32228226
- Ltap1: ISO PMID:32228226
- Epsti1: ISO PMID:32228226; ISO PMID:32407669
- Tpx2: ISO PMID:32228226
- Ncaph: ISO PMID:32228226
- Nkiras2: ISO PMID:32228226
- Irf7: ISO PMID:32407669
- Depdc1b: ISO PMID:32228226
- S1pr5: ISO PMID:32228226
- Mapk6: ISO PMID:32228226
- Aspm: ISO PMID:32228226
- Tcn2: ISO PMID:32228226
- Mme: ISO PMID:32228226
- Cdca3: ISO PMID:32228226
- Ifngr2: ISO PMID:32407669
- Il7: ISO from CTD PMID:31986264 | severity, ISO PMID:31986264
- Nefl: ISO PMID:33743046 | severity, ISO PMID:32546655; ISO PMID:33369818; ISO PMID:33377539
- Hsd17b10: ISO PMID:32228226
- Spag5: ISO PMID:32228226
- Tnfrsf13c: ISO PMID:32407669
- Flvcr2: ISO PMID:32228226
- Sapcd2: ISO PMID:32228226
- Rn7sl1: ISO PMID:32228226
- Hsd17b4: ISO PMID:32228226
- Gli1: ISO PMID:32228226
- Net1: ISO PMID:32228226
- Zfyve28: ISO PMID:32228226
- Ighg1: ISO PMID:32228226
- Ndufaf1: ISO PMID:32228226
- Cdca5: ISO PMID:32228226
- Dapp1: ISO PMID:32407669
- Mettl9: ISO PMID:32228226
- Ctsd: ISO PMID:39861814
- Vdac1: ISO PMID:32228226
- Snx10: ISO PMID:32407669
- Zfp36l2: ISO PMID:32377375
- Timp1: ISO PMID:32228226
- Twf2: ISO PMID:32228226
- Mrc1: ISO PMID:32228226
- Tbc1d2: ISO PMID:32228226
- Ccdc200: ISO PMID:32228226
- Fam89a: ISO PMID:32228226
- Per3: ISO PMID:32228226
- Ifit2: ISO PMID:32407669
- Pkmyt1: ISO PMID:32228226
- Cdc42bpa: ISO PMID:32228226
- Bcl2a1: ISO PMID:32377375
- Osm: ISO PMID:32407669
- Igg-2a (gamma-2a immunoglobulin heavy chain): ISO PMID:32228226
- Plekha1: ISO PMID:32228226
- Marchf1: ISO PMID:32228226
- Eral1: ISO PMID:32228226
- Bzw2: ISO PMID:32228226
- Pdzd4: ISO PMID:32228226
- Kiaa1958: ISO PMID:32228226
- Ak2: ISO PMID:32228226
- Srd5a1: ISO PMID:32228226
- Ppif: ISO PMID:32377375
- Ppbp: ISO PMID:32377375
- Commd9: ISO PMID:32228226
- Muc1: ISO from CTD PMID:35255492
- B3gat1: ISO PMID:32228226
- Myo7a: ISO PMID:32228226
- Cfh: severity, ISO PMID:32747830
- Ypel1: ISO PMID:32228226
- Ctsz (cathepsin Z): ISO PMID:32228226
- Kif15: ISO PMID:32228226
- Kif11: ISO PMID:32228226
- Mybl1: ISO PMID:32228226
- Gadd45b: ISO PMID:32377375; ISO PMID:32407669
- Rrm2: ISO PMID:32228226
- Golm1: ISO PMID:35923315
- Clta: ISO PMID:32228226
- Smad1: ISO PMID:32228226
- Tlr3: ISO PMID:33780352
- Abcb1a: ISO PMID:32228226
- Msr1: ISO PMID:32228226
- Mmp1: ISO PMID:32696007
- Ndufs7: ISO PMID:32228226
- Mill1: severity, ISO PMID:35481955
- Hccs: ISO PMID:32228226
- Pparg: ISO PMID:32228226
- Rnu4-1: ISO PMID:32228226
- Smarcd3: ISO PMID:32228226
- Idh1: ISO PMID:32228226
- Cxcr4: ISO PMID:32377375
- Nampt: ISO PMID:32377375; ISO PMID:32407669
- Sele (selectin E): ISO from CTD PMID:35255492 | severity, ISO PMID:32458111
- Snx8: ISO PMID:32228226
- Ppargc1b: ISO PMID:32228226
- Gapdh: ISO PMID:32228226
- Frrs1: ISO PMID:32228226
- Tmem107: ISO PMID:32377375
- Mmp19 (matrix metallopeptidase 19): ISO PMID:32228226
- G0s2 (G0/G1switch 2): ISO PMID:32228226
- Dhcr24: ISO PMID:32228226
- Bsg: ISO from CTD PMID:32307653
- Ccna2: ISO PMID:32228226
- Kif21a: ISO PMID:32228226
- Ahnak: ISO PMID:32377375
- Abcd1: ISO PMID:32228226
- Ptpro: ISO PMID:32228226
- Fam169a (family with sequence similarity 169, member A): ISO PMID:32228226
- Dynll1: ISO PMID:32228226
- Dusp1: ISO PMID:32377375
- Smchd1: ISO PMID:32407669
- Ebf4: ISO PMID:32228226
- Capza2: ISO PMID:32407669
- Cd247: ISO PMID:32228226
- Tspo: ISO PMID:32228226
- Eif4g1: ISO PMID:32228226
- Ifng: ISO PMID:32696007 | severity, ISO PMID:31986264
- Ccl5: severity, ISO PMID:32427582
- Rhebl1: ISO PMID:32228226
- Tmem38a (transmembrane protein 38a): ISO PMID:32228226
- Itgb8: ISO PMID:32228226
- Adprh: ISO PMID:32228226
- Glmp: ISO PMID:32228226
- Dusp7 (dual specificity phosphatase 7): ISO PMID:32228226
- Fuca2: ISO PMID:32228226
- Aida: ISO PMID:32407669
- Ifnar1: ISO PMID:32407669
- Kifc1: ISO PMID:32228226
- Crp (C-reactive protein): ISO from CTD PMID:32534021 | disease progression, ISO PMID:32345579 | severity, ISO PMID:32125452; ISO PMID:32181911; ISO PMID:32198776; 7 more
- Pdgfb: severity, ISO PMID:31986264
- Arl5b: ISO PMID:32407669
- Cd4: severity, ISO PMID:32364527; ISO PMID:32427582
- Fah: ISO PMID:32228226
- Cat: ISO PMID:32228226
- Ptch1: ISO PMID:32228226
- Pbxip1: ISO PMID:32228226
- Selplg: ISO PMID:32377375
- Pdia5 (protein disulfide isomerase family A, member 5): ISO PMID:32228226
- Zfp36l1: ISO PMID:32377375
- Alg14: ISO PMID:32228226
- Nbn: ISO PMID:32407669
- Angptl6 (angiopoietin-like 6): ISO PMID:32228226
- C2h1orf162 (similar to human chromosome 1 open reading frame 162): ISO PMID:32228226
- Mzb1: ISO PMID:32228226
- Cxcl9: ISO PMID:32416070; ISO PMID:32696007 | severity, ISO PMID:32360286
- Angpt2: severity, ISO PMID:32458111
- Snora75: ISO PMID:32228226
- Ticrr: ISO PMID:32228226
- Camk2n1: ISO PMID:32228226
- Slc39a11: ISO PMID:32228226
- Psen2: ISO PMID:32228226
- Rogdi: ISO PMID:32228226
- Il13: severity, ISO PMID:31986264; ISO PMID:32360286
- Kcnk13: ISO PMID:32228226
- Cxcr1: ISO PMID:32407669
- Pnrc1: ISO PMID:32377375
- Map3k6: ISO PMID:32228226
- Slc22a16: ISO PMID:32228226
- Pgd: ISO PMID:32228226
- Ang: ISO PMID:32228226
- Prdm1: ISO PMID:32228226
- Fkbp5: ISO PMID:32228226
- Plk1: ISO PMID:32228226
- St14: ISO PMID:32228226
- Fam72a: ISO PMID:32228226
- Klf2: ISO PMID:32228226
- Arpin: ISO PMID:32228226
- Fzd5: ISO PMID:32228226
- Acvr1b: ISO PMID:32228226
- Fosb: ISO PMID:32377375
- Gaa: ISO PMID:32228226
- H1f10 (H1.10 linker histone): ISO PMID:32228226
- Eri2: ISO PMID:32228226
- Ell2: ISO PMID:32228226
- C1qa: ISO PMID:32228226
- Esr2: ISO PMID:32228226
- Myc: ISO PMID:32377375
- Clec12a: ISO PMID:32228226
- Ggh: ISO PMID:32228226
- Ccnb2: ISO PMID:32228226
- Creg1: ISO PMID:32228226
- Tbl2: ISO PMID:32228226
- Ifnar2: ISO from CTD PMID:33307546
- Batf2: ISO PMID:32228226
- Ighl7 (immunoglobulin heavy chain like 7): ISO PMID:32228226
- Nmi: ISO PMID:32407669
- Slitrk4: ISO PMID:32228226
- Vsig10l: ISO PMID:32228226
- Ninj1: ISO PMID:32407669
- Tfdp2: ISO PMID:32228226
- Stil: ISO PMID:32228226
- Gch1: ISO PMID:32407669
- Adamts1: ISO PMID:32228226
- Tnnt2: severity, ISO PMID:32297828
- Cirsr: ISO PMID:32407669
- Il1rn: ISO PMID:32407669
- Aimp2: ISO PMID:32228226
- Coq5: ISO PMID:32228226
- Ctsl: ISO PMID:39861814
- Ifit1: ISO PMID:32407669
- Ptgfrn: ISO PMID:32228226
- Tmprss4: ISO from CTD PMID:32404436
- Ccrl2: ISO PMID:32407669
- Tnfaip8l2: ISO PMID:32228226
- Itga1: ISO PMID:32228226
- Agt: ISO from CTD PMID:32048163
- Agpat2: ISO PMID:32228226
- Drc8: ISO PMID:32377375
- Cenpu (centromere protein U): ISO PMID:32228226
- Igh-6-ps1: ISO PMID:32228226
- Cox5a: ISO PMID:32228226
- Fut2: ISO from CTD PMID:35255492
- Spon1: ISO PMID:32228226
- Ifih1: ISO PMID:32407669
- Crocc2: ISO PMID:32228226
- Tshz2: ISO PMID:32228226
- Fpr3: ISO PMID:32407669
- Sat1: ISO PMID:32377375; ISO PMID:32407669
- Tmem106b: ISO from CTD PMID:33686287
- Eps8: ISO PMID:32228226
- Ska1: ISO PMID:32228226
- Akr1c3: ISO PMID:32228226
- Nrip1: ISO PMID:32228226
- Cabp4: ISO PMID:32228226
- Calcrl: ISO PMID:32228226
- Fer1l4: ISO PMID:32228226
- Cxcl10: ISO from CTD PMID:31986264; ISO PMID:32696007 | severity, ISO PMID:31986264; ISO PMID:32360286; ISO PMID:32427582
- Anxa2: ISO PMID:32228226
- mt-Nd6: ISO PMID:32228226
- Prss57: ISO PMID:32228226
- Hjurp: ISO PMID:32228226
- Plekhn1: ISO PMID:32228226
- F5: ISO PMID:32228226
- S100a11: ISO PMID:32377375
- Rnf19b: ISO PMID:32407669
- Ms4a2: ISO PMID:32228226
- Iftap: ISO PMID:32228226
- Rab20: ISO PMID:32228226
- Prrt4: ISO PMID:32228226
- RT1-Bb: ISO PMID:32377375
- Stard13: ISO PMID:32228226
- Fmr1: ISO PMID:32407669
- Ccl4: ISO PMID:32696007 | severity, ISO PMID:31986264; ISO PMID:32360286
- Igkvl-ps13: ISO PMID:32228226
- Klrg1: ISO PMID:32228226
- Rbbp8: ISO PMID:32228226
- Elane: ISO PMID:32696007
- Aurkb: ISO PMID:32228226
- Cdkn1c: ISO PMID:32228226
- C4bpa: severity, ISO PMID:32747830
- Ca11: ISO PMID:32228226
- Cd180: ISO PMID:32228226
- Tppp: ISO PMID:32228226
- Fads1: ISO PMID:32228226
- Macir: ISO PMID:32228226
- Nuak1 (NUAK family kinase 1): ISO PMID:32228226
- Klf6: ISO PMID:32407669
- Olah: ISO PMID:32228226
- Timp4: ISO PMID:32228226
- Ak4: ISO PMID:32228226
- Gstz1 (glutathione S-transferase zeta 1): ISO PMID:32228226
- Tnfsf13b: ISO PMID:32407669
- Kiaa0930 (KIAA0930 homolog): ISO PMID:32228226
- Tnfrsf17: ISO PMID:32228226
- B4galnt3 (beta-1,4-N-acetyl-galactosaminyl transferase 3): ISO PMID:32228226
- Slc4a4: ISO PMID:32228226
- Lama2: ISO PMID:32228226
- Mcm2: ISO PMID:32228226
- Dhrs4: ISO PMID:32228226
- Uap1l1: ISO PMID:32228226
- Phactr4: ISO PMID:32407669
- Cks2: ISO PMID:32228226
- Cxcl2: ISO PMID:32416070
- Ajm1: ISO PMID:32228226
- Anln: ISO PMID:32228226
- Bmpr1a: ISO PMID:32228226
- Scimp: ISO PMID:32228226
- Shroom1: ISO PMID:32228226
- Bcl11b: ISO PMID:32228226
- Amph: ISO PMID:32228226
- Hadhb: ISO PMID:32228226
- Ndufaf3: ISO PMID:32228226
- Il2rg: severity, ISO PMID:32297828
- Lgals1: ISO PMID:32228226
- Sytl2 (synaptotagmin-like 2): ISO PMID:32228226
- Col18a1: ISO PMID:32228226
- Ccn3: ISO PMID:32228226
- Chrna7: ISO PMID:32228226
- Tgfbr3: ISO PMID:32228226
- Chic1: ISO PMID:32228226
- Sdc4: ISO PMID:32228226
- Hadha: ISO PMID:32228226
- Kif23: ISO PMID:32228226
- Nme1: ISO PMID:32228226
- Gask1b: ISO PMID:32228226
- Cep55: ISO PMID:32228226
- Mybl2: ISO PMID:32228226
- Eef1a1: ISO PMID:32377375
- Clcf1: ISO PMID:32228226
- Bub1: ISO PMID:32228226
- Anxa5: ISO PMID:32228226
- Prdm8: ISO PMID:32228226
- Gata3: ISO PMID:32228226
- C13h1orf21: ISO PMID:32228226
- Ccdc80: ISO PMID:32228226

Genes annotated directly: ISO from ClinVar (5):
- Fam13a (family with sequence similarity 13, member A)
- Dsp (desmoplakin)
- Tlr2 (toll-like receptor 2)
- Tnfrsf1b (TNF receptor superfamily member 1B)
- Tollip (toll interacting protein)

Shown not to apply (3):
- Gc : no association, ISO PMID:32770768
- Fut2 : no association, ISO PMID:36873632
- Ace : no association, ISO PMID:32386188

Further genes annotated to more specific terms (7):
Vdr, Chrna5, Mir320a, Ticam1, Adam33, Tbk1, Hbb-b1

Disease: COVID-19
A Coronavirus infectious disease that is characterized by fever, cough and shortness of breath and that has material basis in Severe acute respiratory syndrome coronavirus 2 (SARS-CoV-2), a subtype of Betacoronavirus pandemicum.
Identifier: DOID:0080600
Synonyms: 2019-nCoV infection; 2019 Novel Coronavirus (2019-nCoV); COVID19; SARS-CoV-2 infection
Parent terms: is a Coronavirus infectious disease
Child terms with annotated genes: critical COVID-19 (2); severe COVID-19 (12); X-Linked immunodeficiency 74 (1)
